# cholesterol 24-hydroxylase activity

Organism: Xenopus tropicalis
Source: Gene Ontology annotations
Aspect: molecular function
Evidence codes: IBA biological aspect of ancestor; IEA electronic annotation

Catalysis of the reaction: cholesterol + H+ + NADPH + O2 = (24S)-24-hydroxycholesterol + H2O + NADP+.

Genes annotated directly (6):
- cyp46a1 (cytochrome P450 family 46 subfamily A member 1, gene 1): enables, IEA; IBA
- cyp46a1.2 (cytochrome P450 family 46 subfamily A member 1, gene 2): enables, IEA; IBA
- cyp46a1.3 (cytochrome P450 family 46 subfamily A member 1, gene 3): enables, IEA; IBA
- cyp46a1.4 (cytochrome P450 family 46 subfamily A member 1 gene 4): enables, IEA
- cyp46a1.6 (cytochrome P450 family 46 subfamily A member 1 gene 6): enables, IEA
- LOC100498621: enables, IBA

Identifier: GO:0033781
Parent terms: is a oxidoreductase activity, acting on paired donors, with incorporation or reduction of molecular oxygen, reduced flavin or flavoprotein as one donor, and incorporation of one atom of oxygen
